Organism: Homo sapiens
Source: Enrichr library Rare Diseases GeneRIF ARCHS4 Predictions
Set type: genes associated with a disease
Resource: https://www.ncbi.nlm.nih.gov/gene/about-generif

Genes (200):
ABTB1, ACSL1, ADA2, ADAM8, ADGRE2, ADGRE5, ADORA2A, ALOX5, AMPD3, AOAH, AP5B1, APBB1IP, APOBR, AQP9, ARAP1, ARHGAP27, ARHGAP30, ARHGAP4, ARHGAP45, ARRB2, BCL3, C5AR1, CASP4, CCDC88B, CCR1,
CCR5, CD300LB, CD4, CD40, CD53, CD68, CEBPB, CFP, CLEC4E, CORO1A, CSF2RB, CSK, CTSS, CTSZ, CYBA, CYBB, CYTH1, CYTH4, DHX58, DOCK2, DOK3, DPEP2, EFHD2, EHBP1L1, EHD1,
ELF4, ELL, EMILIN2, EVI2B, FCER1G, FCGRT, FERMT3, FGR, FMNL1, FPR1, FPR2, GBP2, GLIPR2, GMIP, GNAI2, GPR132, GPR84, GPSM3, GRN, HCK, HCLS1, HELZ2, HK3, HLA-A, HLA-B,
HLA-C, HLA-DRB1, HLA-E, HRH2, IFI30, IFNGR2, IL10RA, IL17RA, IL4R, IRF1, IRF5, IRF7, IRF9, ITGAM, ITGAX, LAPTM5, LCP1, LCP2, LGALS9, LILRA1, LILRA5, LILRA6, LILRB1, LILRB2, LILRB3,
LILRB4, LITAF, LRRC25, LSP1, LYN, MAN2B1, MGAT1, MOB3A, MOB3C, MPEG1, MX2, MYO1F, MYO1G, MYO9B, NADK, NBEAL2, NCF1, NCF1B, NCF1C, NCF2, NCF4, NCKAP1L, NFAM1, NFKB1, NFKB2,
NINJ1, NLRC5, NOD2, NPL, OGFR, OSCAR, PARP10, PARVG, PIK3AP1, PIK3CD, PIK3R5, PILRA, PLAUR, PLBD1, PLCB2, PLEK, PLEKHO1, PLEKHO2, PPM1M, PPP1R18, PRKCD, PTAFR, PTPN6, RASSF5, RELB,
RHOG, RIN3, RNF19B, RPS6KA1, SBNO2, SECTM1, SELPLG, SH3BP1, SHKBP1, SIGLEC1, SIGLEC14, SIGLEC5, SIGLEC9, SIPA1, SIRPA, SIRPB1, SLC15A3, SLC43A2, SMAP2, SPI1, SQOR, STAT6, STK40, STX11, STXBP2,
TAP1, TBXAS1, TCIRG1, TFEB, TGFB1, THEMIS2, TLR2, TLR8, TMEM127, TNFAIP2, TNFRSF14, TNFRSF1B, TNIP1, TOM1, TRAF1, TRIM25, TYMP, TYROBP, UNC93B1, VASP, VAV1, VSIR, WAS, WIPF1, ZC3H12A

Gene set: Takayasu arteritis
